# Multiple Endocrine Neoplasia Type 1

Organism: Homo sapiens
Source: miEAA, HMDD precursor

microRNAs (2):
- hsa-mir-26a-1
- hsa-mir-26a-2
